Set: NUDIX
Species: Homo sapiens
Database: Enrichr library Pfam Domains 2019
Set type: genes whose proteins contain a domain or belong to a family
Resource: https://pfam.xfam.org/

Genes (22):
DCP2, IDI1, IDI2, NUDT1, NUDT10, NUDT11, NUDT12, NUDT13, NUDT14, NUDT15, NUDT16, NUDT17, NUDT18, NUDT2, NUDT3, NUDT4, NUDT4B, NUDT5, NUDT6, NUDT7, NUDT8, NUDT9
